Gene set: mmu-miR-194-5p
Species: Mus musculus
Database: Enrichr library miRTarBase 2017
Set type: experimentally supported targets of a microRNA
Resource: http://mirtarbase.mbc.nctu.edu.tw/

Genes (26):
- Tmem41b (transmembrane protein 41B)
- Chd1 (chromodomain helicase DNA binding protein 1)
- Ccdc85a (coiled-coil domain containing 85A)
- Rictor (RPTOR independent companion of MTOR, complex 2)
- Arl6ip6 (ADP-ribosylation factor-like 6 interacting protein 6)
- Slc24a2 (solute carrier family 24 (sodium/potassium/calcium exchanger), member 2)
- Set (SET nuclear proto-oncogene)
- Clptm1 (cleft lip and palate associated transmembrane protein 1)
- Eif2ak2 (eukaryotic translation initiation factor 2-alpha kinase 2)
- Kynu (kynureninase)
- Flnb (filamin, beta)
- Plxna4 (plexin A4)
- Gabpb1 (GA repeat binding protein, beta 1)
- Tdrd1 (tudor domain containing 1)
- Rnf6 (ring finger protein (C3H2C3 type) 6)
- Slc6a17 (solute carrier family 6 (neurotransmitter transporter), member 17)
- Nufip2 (nuclear FMR1 interacting protein 2)
- Fzd6 (frizzled class receptor 6)
- Mphosph9 (M-phase phosphoprotein 9)
- Pgm3 (phosphoglucomutase 3)
- Scg2 (secretogranin II)
- Exoc8 (exocyst complex component 8)
- Abcc9 (ATP-binding cassette, sub-family C member 9)
- Chrna1 (cholinergic receptor nicotinic alpha 1 subunit)
- Stxbp5l (syntaxin binding protein 5-like)
- Pacc1 (proton activated chloride channel 1)
